Gene list: MP_ATRIOVENTRICULAR_BLOCK
Species: Mus musculus
Database: MSigDB 2026.2.Mm, Mammalian Phenotype Ontology
Description: a partial or complete obstruction of the impulse that originates in the atria or sinoatrial node from reaching or transmitting through the atrioventricular node to the ventricles
Exact source: MP:0010519

Members (29):
- Rangrf (RAN guanine nucleotide release factor)
- Asph (aspartate-beta-hydroxylase)
- Chchd10 (coiled-coil-helix-coiled-coil-helix domain containing 10)
- Epha3 (Eph receptor A3)
- Mto1 (mitochondrial tRNA translation optimization 1)
- Scn5a (sodium channel, voltage-gated, type V, alpha)
- Erbb2 (erb-b2 receptor tyrosine kinase 2)
- Lamp2 (lysosomal-associated membrane protein 2)
- Rxra (retinoid X receptor alpha)
- Cacna1d (calcium channel, voltage-dependent, L type, alpha 1D subunit)
- Sp4 (trans-acting transcription factor 4)
- Des (desmin)
- Ryr2 (ryanodine receptor 2, cardiac)
- Ctsl (cathepsin L)
- Slc30a5 (solute carrier family 30 (zinc transporter), member 5)
- Mir208a (microRNA 208a)
- Lemd2 (LEM domain containing 2)
- Nkx2-5 (NK2 homeobox 5)
- Kcnj8 (potassium inwardly-rectifying channel, subfamily J, member 8)
- Dmpk (dystrophia myotonica-protein kinase)
- Srsf5 (serine and arginine-rich splicing factor 5)
- Akap10 (A kinase anchor protein 10)
- Senp2 (SUMO/sentrin specific peptidase 2)
- Mypn (myopalladin)
- Xirp2 (xin actin-binding repeat containing 2)
- Tbx5 (T-box 5)
- Mecp2 (methyl CpG binding protein 2)
- Tbx3 (T-box 3)
- Kcna1 (potassium voltage-gated channel, shaker-related subfamily, member 1)
